Organism: Homo sapiens
Source: Enrichr library ARCHS4 IDG Coexp
Set type: genes whose expression correlates most with the named gene across public RNA-seq samples
Resource: http://amp.pharm.mssm.edu/archs4

Genes (299):
AAK1, ABCA5, AC009237.11, AC156455.2, ACOXL, ACVR1C, ADRB1, AEBP2, AGBL4, AKAIN1, AKR1B15, AMD1P3, AMER3, ANKRD20A19P, ANKRD36C, ANO5, ARFGEF3, ARID1B, ARL17B, ARX, ASB18, ATP6AP2, ATP6V0E1P1, BEX1, BROX,
C10orf95, C1orf141, C1QTNF9, C2orf92, CADPS, CAMK2D, CARMIL1, CBR4, CBX6, CD46, CDC42BPA, CDC42EP3, CDH10, CDKL5, CDY4P, CEP126, CFC1, CFC1B, CGRRF1, CHGB, CHST9, CNNM1, CNTN1, CNTN4, CPE,
CPEB4, CPNE8, CSNK1A1, CXXC4, CYSTM1, DAAM1, DCAF10, DEPP1, DIP2C-AS1, DMAC2L, DMRTC1B, DNAJC12, DNAJC16, DNAJC3, DPY19L2, DYNC2LI1, DZIP3, ELAPOR1, ELL2, ELP4, ENPP2, EPM2AIP1, EPS15P1, ERLN, ERO1B,
ETNK1, EVI5, F10, F2RL3, FAM110B, FAM153CP, FAM171B, FAM174B, FAM47E, FAM76A, FAP, FAR2P2, FBXO48, FFAR4, FGF12, FNIP1, FRG1BP, FRRS1L, FTCDNL1, FUT2, FXYD2, FXYD6-FXYD2, FYB2, G6PC2, GABPB2,
GABRB3, GALR1, GAS2, GC, GCG, GDAP1, GLS, GRIA3, GRIN2A, GSTO2, GUCY1B1, HCAR1, HMGB1P47, HMGCLL1, HOOK1, HSD17B14, HTRA4, HYKK, IAH1, ICA1, IFT38, IFT88, IGSF11, INO80D, INSR,
ISL1, KCNA5, KCNC4, KCND3, KCNV1, KDF1, KRT222, LAMTOR3, LCLAT1, LCTL, LDHAL6CP, LIMCH1, LL0XNC01-116E7.4, LNPK, LRP2BP, MAGI2, MARCKS, MARVELD2, MAS1, MAST3, MBD5, MBOAT4, MCOLN3, MFSD6L, MIA2,
MKRN9P, MOB1B, MORF4L1, MRLN, MTND4P26, MTND4P32, MYO3A, N4BP2L2, NAA20, NBDY, NDE1P2, NFE2L3P1, NKX2-2, NPFFR1, NT5DC3, NUDT3, NUDT6, NUGGC, OCLN, OLA1P3, OR2T33, OR7D2, OTUD3, OTUD6A, PAIP2B,
PAK3, PALS2, PARM1, PAX6, PCDHA4, PCDHGA10, PCMTD2, PCSK2, PDE3B, PDE4D, PDK4, PDS5B, PDXDC2P, PEMT, PER2, PFKFB2, PHKG1, PIGP, PKD1L2, PLCE1, POU5F2, PPP1CB, PPP1R9A, PRXL2C, PTEN,
PTPN4, PTPRN, PTPRN2, PTPRT, QPCT, RAB33B, RAB3B, RAD51D, RAD52, RFX6, RGPD5, RGS4, RGS7, RGS9, RIMS2, RIN2, RNASEK, RP11-16E23.4, RP11-307A17.2, RP11-33B1.1, RP11-385J1.3, RP11-428G5.7, RP11-44F14.1, RP11-460G11.2, RP11-548H18.2,
RP11-568K15.1, RP11-722G7.1, RP4-635E18.9, RP5-1000K24.2, RPH3AL, RPL35AP31, RRAGD, RWDD2B, SAMD12, SAMD5, SAR1B, SCG2, SCG3, SCGN, SEC22B, SEZ6L, SLC30A2, SLC30A8, SLC44A3, SLC7A14, SLC7A2, SNTG1, SPAG16, SPATA6L, SPCS1,
SPDYE11, SRSF6, SSR4, SSTR2, SSTR3, ST8SIA3, STRC, STRN3, SUCLA2, SYNGR4, TBC1D24, TENT5A, THAP5, TLK1, TM4SF4, TMBIM4, TMED4, TMEM116, TMEM176B, TMEM213, TMEM236, TMEM59, TMEM61, TOM1L1, TOR1AIP2,
TRAPPC2, TSPAN2, TSPYL1, TTR, TVP23B, TVP23C, UNC80, VPS41, XX-CR54.1, ZBTB20, ZBTB41, ZDHHC14, ZDHHC15, ZDHHC2, ZFP28, ZNF280D, ZNF382, ZNF44, ZNF483, ZNF662, ZNF667, ZNF808, ZNF835, ZNF969P

Gene set: CACNB2 IDG ionchannel ARCHS4 coexpression
